Organism: Drosophila melanogaster
Source: FlyEnrichr library GO Biological Process 2018
Set type: genes annotated to a Gene Ontology biological process

Genes (70):
Act57B, alpha-Spec, AMPKalpha, AP-2alpha, ArfGAP1, Atg1, aub, bchs, beta-Spec, bic, BicD, CG9328, Cip4, cnc, cup, Cyfip, Dysb, eIF4E1, enc, exu, Fmr1, GMF, hfp, Khc, l(2)gd1,
Lamtor2, mael, mago, Mer, mgl, mira, mxt, Nak, Nost, nsl1, Paip2, par-1, Pdk1, pix, Pka-C1, Pten, Rab11, Rab21, Rab4, Rab5, Rac1, Rala, Rbsn-5, Rok, Rop,
RtGEF, scrib, Snap29, spn-E, spn-F, sstn, stau, step, stmA, stnB, swa, Synd, Syt1, Syx1A, TER94, Thor, mTor, tsu, vap, Vav

Set: regulation of cellular component organization (GO:0051128)
